Relations of Homo sapiens NAGLU in curated interaction databases, through Pathway Commons

NAGLU interacts with ALPG (BioGRID) [PMID 33961781]; ALPP (BioGRID) [PMID 33961781]; ART3 (BioGRID) [PMID 26186194, 28514442]; AVP (IntAct/BioGRID) [PMID 28514442]; BRICD5 (BioGRID) [PMID 33961781]; C1QB (BioGRID) [PMID 33961781]; CANX (IntAct/BioGRID) [PMID 29568061, 35271311]; CBLN4 (BioGRID) [PMID 33961781]; CD79A (BioGRID) [PMID 33961781]; CDHR4 (BioGRID) [PMID 33961781]; CEACAM8 (BioGRID) [PMID 33961781]; CFC1 (BioGRID) [PMID 33961781]; CLGN (BioGRID) [PMID 33961781]; CRISP2 (BioGRID) [PMID 33961781]; DEFB109B (BioGRID) [PMID 33961781]; DNAJB9 (BioGRID) [PMID 33961781]; DNASE2B (IntAct/BioGRID) [PMID 28514442]; DUSP13A (BioGRID) [PMID 27880917]; DUSP13B (IntAct/BioGRID) [PMID 27880917]; EDN3 (BioGRID) [PMID 33961781]; ENPP7 (BioGRID) [PMID 33961781]; FBXO2 (BioGRID) [PMID 33961781]; FBXO6 (IntAct/BioGRID) [PMID 22268729, 26186194, 28514442, 32409323, 33961781]; FSTL4 (BioGRID) [PMID 33961781]; GGH (BioGRID) [PMID 33961781].
NAGLU interacts with IDS (BioGRID) [PMID 33961781]; IFNE (IntAct/BioGRID) [PMID 28514442]; IGF2R (BioGRID) [PMID 33961781]; IL5RA (BioGRID) [PMID 33961781]; INSL5 (IntAct/BioGRID) [PMID 28514442]; KLK15 (BioGRID) [PMID 33961781]; KLK3 (BioGRID) [PMID 33961781]; LGALS1 (BioGRID) [PMID 33961781]; LGALS9 (IntAct/BioGRID) [PMID 26186194, 28514442, 33961781]; LGI1 (BioGRID) [PMID 33961781]; LIPH (IntAct/BioGRID) [PMID 26186194, 28514442]; LLCFC1 (BioGRID) [PMID 33961781]; LY86 (BioGRID) [PMID 33961781]; LYPD4 (IntAct/BioGRID) [PMID 28514442]; LYZL1 (IntAct/BioGRID) [PMID 28514442, 33961781]; LYZL2 (IntAct/BioGRID) [PMID 28514442]; MFAP4 (BioGRID) [PMID 33961781]; NAAA (IntAct/BioGRID) [PMID 26186194, 28514442, 33961781]; NCR3 (BioGRID) [PMID 33961781]; OSBPL5 (IntAct/BioGRID) [PMID 28514442, 33961781]; OSBPL8 (BioGRID) [PMID 33961781]; P3H1 (BioGRID) [PMID 33961781]; PI15 (BioGRID) [PMID 33961781]; PLAUR (IntAct/BioGRID) [PMID 26186194, 28514442]; PRG2 (BioGRID) [PMID 33961781].
NAGLU interacts with PRG3 (IntAct/BioGRID) [PMID 28514442]; RLN1 (BioGRID) [PMID 33961781]; RNF123 (BioGRID) [PMID 29676528]; SCGB2A1 (BioGRID) [PMID 33961781]; SCGB2A2 (IntAct/BioGRID) [PMID 28514442, 33961781]; SDF2L1 (BioGRID) [PMID 33961781]; SIAE (IntAct/BioGRID) [PMID 28514442]; SIRPD (BioGRID) [PMID 33961781]; SKP1 (BioGRID) [PMID 33961781]; SLAMF1 (IntAct/BioGRID) [PMID 28514442]; SPMIP8 (BioGRID) [PMID 33961781]; SUSD4 (IntAct/BioGRID) [PMID 26186194, 28514442]; TAFAZZIN (IntAct/BioGRID) [PMID 26186194, 28514442, 33961781]; TGOLN2 (BioGRID) [PMID 35696571]; TMED10 (BioGRID) [PMID 26344197]; TMED4 (BioGRID) [PMID 26344197]; TMED9 (BioGRID) [PMID 26344197]; TMEM87A (BioGRID) [PMID 33961781]; TOP3B (BioGRID) [PMID 35748872]; TRGV3 (BioGRID) [PMID 33961781]; TRIM67 (BioGRID) [PMID 36215168]; UGT1A10 (BioGRID) [PMID 33961781].